PD047682
Homo sapiens, Probes & Drugs

Targets (4):
- CYP2C19 (cytochrome P450 family 2 subfamily C member 19): inhibitor; biochemical pActivity 7.29
- CYP2C8 (cytochrome P450 family 2 subfamily C member 8): inhibitor; biochemical pActivity 7.37
- CYP2C9 (cytochrome P450 family 2 subfamily C member 9): inhibitor; biochemical pActivity 6.7
- PTGDR2 (prostaglandin D2 receptor 2): antagonist; biochemical pActivity 8.16; cellular pActivity 8.16
